LncCCAT1
Homo sapiens, LncTarD

Positively regulated targets (3):
- DNMT1 (DNA methyltransferase 1): Breast cancer, ceRNA(miR-148a), cell proliferation(+);cell invasion(+);cell migration(+);cell stemness(+); PMID 31695775
- TCF7L2 (transcription factor 7 like 2): Breast cancer, ceRNA(miR-211), cell proliferation(+);cell invasion(+);cell migration(+);cell stemness(+); Breast cancer, ceRNA(miR-204), cell proliferation(+);cell invasion(+);cell migration(+);cell stemness(+); PMID 31695775
- TRDMT1 (tRNA aspartic acid methyltransferase 1): Breast cancer, ceRNA(miR-152), cell proliferation(+);cell invasion(+);cell migration(+);cell stemness(+); PMID 31695775
